Organism: Homo sapiens
Source: Harmonizome dataset COSMIC Cell Line Gene CNV Profiles
Set type: cell line
Association: gene-cell line associations by copy number variation of gene across cell lines
Measurement: copy number variation by microarray

Low copy number (26):
- DNHD1 (dynein heavy chain domain 1)
- ANKRD11 (ankyrin repeat domain 11)
- C11orf65 (chromosome 11 open reading frame 65)
- NPAT (nuclear protein, coactivator of histone transcription)
- ATM (ATM serine/threonine kinase)
- CUL5 (cullin 5)
- ACAT1 (acetyl-CoA acetyltransferase 1)
- TRAF3 (TNF receptor associated factor 3)
- TMTC2 (transmembrane O-mannosyltransferase targeting cadherins 2)
- TRGC2 (T cell receptor gamma constant 2)
- TRAC (T cell receptor alpha constant)
- DEFB4A (defensin beta 4A)
- FAM90A7 (family with sequence similarity 90 member A7)
- FAM90A10 (family with sequence similarity 90 member A10)
- SPAG11A (sperm associated antigen 11A)
- DEFB107B (defensin beta 107B)
- TRDC (T cell receptor delta constant)
- DEFB107A (defensin beta 107A)
- DEFB105A (defensin beta 105A)
- ZNF705B (zinc finger protein 705B)
- TARP (TCR gamma alternate reading frame protein)
- SPAG11B (sperm associated antigen 11B)
- DEFB106A (defensin beta 106A)
- DEFB104B (defensin beta 104B)
- DEFB4B (defensin beta 4B)
- DEFB103A (defensin beta 103A)

Gene list: ATN-1
A immortal human blood cell line cell that has the characteristics: Adult T-cell leukemia. HTLV-1 pro-virus DNA(+). (Cell Line Ontology, CLO_0050985)
